# Stk39

Organism: Mus musculus
Source: miEAA, miRTarBase mature

microRNAs (2):
mmu-miR-223-3p, mmu-miR-26a-5p
